PMC5374041-NIHMS846201-supplement-2.xlsx-Table S5-Supplementary Table 5 ASD4 Pool Probes TBX20
Homo sapiens, Enrichr library Rummagene transcription factors

Study: PMC5374041
Set type: gene sets mined from supplementary tables of open-access papers
Resource: https://rummagene.com/

Genes (39):
TCF4 EPHB2 KMT2E DHX9 SRCAP PHF3 CSTF2T SPAST GPS1 HUWE1 KCNH1 CASK NAV2 DLGAP1 PTPN11 SMC3 HDAC9 ABI2 KMT5B APH1A RIMS1 ADGRL2 SUPT16H DVL3 PTK7
RAB2A CDC42BPB STAG1 PCOLCE DLG2 RANBP2 NCOR1 TRRAP SHANK2 MKI67 PIK3CA MFRP SMAD2 NAA15
